# nucleoside diphosphate catabolic process

Organism: Aspergillus nidulans FGSC A4
Source: Gene Ontology annotations
Aspect: biological process
Evidence codes: IBA biological aspect of ancestor

The chemical reactions and pathways resulting in the breakdown of a nucleoside diphosphate, a compound consisting of a nucleobase linked to a deoxyribose or ribose sugar esterified with diphosphate on the sugar.

Genes annotated directly (1):
- ANIA_01082 (guanosine diphosphatase): involved in, IBA

Further genes annotated to more specific terms (19):
ANIA_00210, ANIA_01202, ANIA_01888, ANIA_02180, ANIA_02334, ANIA_02583, ANIA_02638, ANIA_02875, ANIA_03059, ANIA_03223, ANIA_04255, ANIA_05908, ANIA_06037, enoA, gpdA, hxkA, pgkA, pkiA, tpiA

Identifier: GO:0009134
Synonyms: nucleoside diphosphate breakdown; nucleoside diphosphate catabolism; nucleoside diphosphate degradation
Parent terms: is a nucleoside diphosphate metabolic process; is a nucleoside phosphate catabolic process
Child terms with annotated genes: purine nucleoside diphosphate catabolic process (18); pyrimidine nucleoside diphosphate catabolic process (1); ribonucleoside diphosphate catabolic process (19)
